Organism: Homo sapiens
Source: miEAA, GO Annotations indirect mature

microRNAs (3):
hsa-miR-9-5p, hsa-miR-26b-5p, hsa-miR-335-5p

microRNA set: response to morphine (GO:0043278)
